retroreuniens nucleus
Mus musculus, Enrichr library Allen Brain Atlas

Set type: genes expressed above or below the brain average in a brain structure
Resource: http://www.brain-map.org/

Up-regulated or higher (301):
Abhd12b, Abhd16b, Actr8, Adam21, Adamts12, Adamts2, Adarb1, Adcyap1, Adgra1, Adgrg1, Adgrl3, Adra2b, Aebp1, Agbl3, Agfg1, Agrn, Akr1e1, Aldh4a1, Alk, Amotl1, Anapc7, Ankrd23, Ankrd34c, Ap2a2, Arhgap19,
Arhgap6, Arrdc1, Asb9, Ascl1, Asl, Atad5, Avp, Avpi1, Axin2, Bbs4, Bcl7c, Birc3, Blvrb, Bnip1, C15ORF26, C17ORF80, C17ORF98, C1ORF210, C1ORF95, C22ORF23, C2ORF88, C9ORF142, Cacna1g, Cacnb2, Cacng4,
Cacng5, Calb1, Calb2, Camk2d, Capsl, Carmil3, Castor2, Cbln2, Cbln4, Ccdc136, Ccl4, Ccndbp1, Cdh24, Ceacam20, Cenpk, Cep295nl, Cfap100, Cib3, Clec1b, Clic6, Clmn, Cnn2, Col15a1, Colec10, Colgalt1,
Cpne7, Cpxcr1, Cr1l, Cradd, Creg1, Ctla4, Ctxn2, Cxcr4, Cyld, Dcstamp, Dctn4, Ddah1, Cit, Dlgap5, Dnai3, Dpysl5, Dync1li1, Dync2h1, Efl1, Egr4, Elf2, Hlf, Esyt2, F2r, Fah,
Faim2, Fam161a, Farp1, Fbxo10, Fbxo43, Fcgr2b, Fgl1, Frmpd2, Frmpd4, Fxyd7, Gabbr2, Gabra2, Gabra4, Galk2, Gc, Rgs16, Gdpd2, Ghrl, Glb1l, Glce, Glra3, Gpc3, Gpr153, Grid2ip, Grm1,
Gss, Ngb, Gusb, Gys2, Hjv, Hrh3, Ifitm3, Igsf5, Il12a, Ints8, Iqck, Itga2, Itm2b, Kcnc2, Kcnip4, Kcnj12, KIAA1024L, Klf6, L1cam, Lamp3, Lbx1, Lef1, Lhfpl2, Lif, Lipn,
Lrrc36, Lrrc63, Lrrc8b, Lrtm2, Lsm1, Ly96, Lypd6, Magee2, Maob, Mapk15, Ebf3, Marco, Mark4, Med12l, Mepe, Mmp20, Mrgprd, Mrps28, Ms4a8a, Myo9a, NAT6, Nenf, Nhlrc2, Nin, Nkd1,
Notch4, Nox4, Nrxn1, Ntng1, Ogg1, Oprm1, Or14j1, Osbpl5, Otop3, Oxr1, Oxsr1, Pamr1, Pard6a, Pard6b, Pgap1, Pgk2, Pglyrp3, Phlpp2, Pigv, Pip4p1, Pitpnm1, Pitx2, Plcb4, Plcxd2, Plekhg1,
Plin4, Pnoc, Ppm1m, Prdx4, Prkg2, Prmt2, Prpf6, Ptk6, Ptpn3, Ptpn4, Pyy, Rab3c, Ramp3, Rassf9, Rbm6, Rcn1, Rest, Rgma, Rims2, Rnft2, Rora, Rrad, Rreb1, Rusc2, Scg2,
Scgb1a1, Sdc2, Sdhaf3, Sema4g, Serpine2, Sh3d19, Sh3kbp1, Shc3, Shisa9, Shisal1, Slc13a2, Slc17a6, Slc22a16, Slc23a2, Slc24a3, Slc25a37, Slc26a3, Slc26a9, Slc29a1, Slc37a1, Slc5a9, Slitrk6, Snx29, Socs6, Sox2,
Spag16, Spag7, Spg7, Spock1, Spon1, Spsb3, Srp72, Stmn1, Stmn4, Syt8, Syt9, Tcf7l2, Tdrd7, Tecta, Polk, Tent5d, Th, Timd4, Timp3, Tktl1, Tm4sf20, Tmem150a, Tmpo, Tmprss11e, Tmx4,
Tnnt1, Tox, Tox3, Tppp, Traf5, Trarg1, Ttc19, Ttll8, Ube2e3, Ubr7, Ucp2, Urm1, Vapb, Vav3, Wsb1, Xylt2, Ywhaq, Zbtb10, Zdhhc18, Zdhhc22, Zfp365, Zfp423, Zfp428, Zfp639, ZNF286A,
ZNF595

Down-regulated or lower (300):
Abcc6, Acot9, Acoxl, Acp1, Acsm4, Actrt2, Adamtsl5, Adgrg7, Ahdc1, Ampd1, Angptl1, Ankle1, Apoa2, Apob, Apol8, Arhgap9, Arhgef26, Babam2, Baz1a, Bcl2l15, Blzf1, C10ORF10, C11ORF86, C17ORF104, C19ORF18,
C19ORF40, C1ORF106, C1ORF112, C1ORF115, C1ORF162, C1ORF52, C1ORF53, C1qtnf3, C1qtnf5, C2ORF54, C2ORF76, C2ORF80, C3, C3ORF62, C8ORF33, C8ORF58, Caln1, Calr3, Cand2, Cby2, Cc2d1b, Ccdc106, Ccdc93, Ccl22, Ccnd3,
Cd300e, Cd70, Cd8a, Cdh26, Cdv3, Cenpo, Cep57, Cfap184, Cgn, Chit1, Chlsn, Cib1, Ciita, Cldn16, Cldn23, Cln8, Cmtm3, Cnga1, Cntf, Cplx4, Cps1, Crygb, Csrnp1, Csrp3, Cyb5d2,
Cpn1, CYP4A11, Dchs1, Dcps, Dele1, Dhdh, Dhrs7, Dhrs9, Dio3, Dmrt2, Dnai2, Dpp3, Dpt, Dusp29, Eci1, Enpep, Etv3, Evi2a, Exoc2, F13b, Fabp12, Fam78a, Fgfr4, Flnc, Fndc3b,
Foxf1, Foxs1, Garin2, Gbgt1, Gfra4, Ggt6, Gphb5, Gpr143, Gpr174, Gpx6, Grxcr1, Gstm5, Gulp1, HLA-A, Hnf1b, Hoga1, Hpd, Hspb2, Hycc2, Ido2, Ift54, Igf2bp3, Igfn1, Ikzf2, Il23a,
Immp2l, Insm2, Irag2, Irx4, Isl2, Itih1, Itih4, Jagn1, Jakmip2, Kcna10, Kcnip1, Kctd19, Kif17, Klb, Klhl15, Klk8, Krt20, Krt25, Lclat1, Lefty1, Lipc, LOC646862, LOC728763, Lpar5, Lrrn4, Lrch4,
Lrrc1, Lrrc43, Lyrm1, Mad2l1, Manbal, Mblac2, Mcee, Mcl1, Med20, Mex3a, Mex3c, Mgam, Miox, MMP23B, Mmp8, Mov10l1, Mrpl24, Mtmr9, Mtrf1l, Mybphl, Myct1, Myo1f, Myo5b, Myoc, Mzt1,
Naa50, Nasp, Ndufa8, Ndufb3, Necap2, Neil3, Neurod2, Nfkbib, Nkain3, Nlrp6, Nppc, Nr6a1, Nup37, Nup50, Nxn, Ocstamp, Ofd1, Olfm4, Omd, Or6b1, Ostf1, P2rx2, Pgap6, Pgd, Pggt1b,
Phlda2, Pin4, Pkd1l3, Pofut1, Pold3, Polr2g, Ppil6, Ppp1r14d, Prdx6, Prmt6, Prr16, Prss27, Prss46, Pskh1, Psmb8, Rapgef4, Rasa3, Rasl11b, Raver1, Rcor1, Rfx2, Rorc, Rps18, Rrp36, Scmh1,
Sec14l3, Septin6, Serpina7, Sf3b3, Sf3b4, Sigmar1, Sirpb1a, SLC22A25, Slc25a45, Slc30a8, Slc37a4, Slc45a2, Slc7a14, Slc7a2, Slfnl1, Smarcc1, Smc6, Snai3, Snx4, Sp6, Spata19, Spata21, Spata3, Sspn, Svil,
Tacc3, Tada1, Tbx19, Tfip11, Tg, Thap12, Thap7, Thnsl2, Thoc2, Tktl2, Tlr3, Tlr8, Tmc5, Tmem135, Tmem37, Tnfaip8l2, Tnfsf8, Tomm40, Tppp2, Treh, Trim54, Ttc36, Tubal3, Tuft1, Txnl4a,
Uba1, Ubac1, Ube2d2a, Ube2i, Ufm1, Ulk4, Ush1c, Vdr, Vps13c, Wdr27, Wdr73, Xaf1, Zbtb25, Zbtb43, Zc3hav1, Zc3hc1, Zdhhc3, Zfp382, Zfp775, Zfp800, ZNF174, ZNF184, ZNF469, Zng1
